TG(14:1(9Z)/20:3n6/20:3(5Z,8Z,11Z))
Homo sapiens, Harmonizome dataset HMDB Metabolites of Enzymes

Link: http://www.hmdb.ca/metabolites/HMDB48143
Set type: metabolite
Association: protein-metabolite associations by manual literature curation
Measurement: association by literature curation

Genes (34):
APOA1, APOA4, APOA5, APOB, APOC3, APOE, CD36, CEL, CES1, CETP, CPT1A, CPT1B, CPT2, DGAT1, DGAT2, LIPA, LIPC, LIPE, LIPF, LIPG, LPL, MGLL, MOGAT1, MOGAT2, MOGAT3,
MTTP, P4HB, PLB1, PNLIP, PNLIPRP1, PNLIPRP2, PNPLA3, PNPLA4, SLC27A1
